# 1-phosphatidylinositol-3-phosphate 5-kinase activity

Organism: Arabidopsis thaliana
Source: Gene Ontology annotations
Aspect: molecular function
Evidence codes: IBA biological aspect of ancestor; IDA direct assay; IEA electronic annotation; IGI genetic interaction; ISS sequence or structural similarity; TAS traceable author statement

Catalysis of the reaction: a 1-phosphatidyl-1D-myo-inositol 3-phosphate + ATP = a 1-phosphatidyl-1D-myo-inositol 3,5-bisphosphate + ADP + H+.

Genes annotated directly (6):
- ATM (Serine/Threonine-kinase ATM-like protein): enables, TAS PMID:12509526
- FAB1A (1-phosphatidylinositol-3-phosphate 5-kinase FAB1A): enables, IGI with PomBase:SPBC3E7.01 PMID:21173023; IEA; IBA; ISS PMID:19846542
- FAB1B (phosphatidylinositol-4-phosphate 5-kinase family protein): enables, IGI with PomBase:SPBC3E7.01 PMID:21173023; IEA; IBA; ISS PMID:19846542
- FAB1C (FORMS APLOID AND BINUCLEATE CELLS 1C): enables, IDA PMID:23757398; IEA; IBA
- FAB1D (FORMS APLOID AND BINUCLEATE CELLS 1A): enables, IEA; IBA
- PIP5K2 (phosphatidylinositol-4-phosphate 5-kinase 2): enables, IEA

Identifier: GO:0000285
Synonyms: phosphatidylinositol-3-phosphate 5-kinase activity
Parent terms: is a phosphatidylinositol kinase activity
